# Focal Segmental Glomerulosclerosis, Not Otherwise Specified

Organism: Homo sapiens
Source: Enrichr library DisGeNET
Set type: genes associated with a disease
Resource: https://www.disgenet.org

Genes (23):
- ACE (angiotensin I converting enzyme)
- ACTN4 (actinin alpha 4)
- AGT (angiotensinogen)
- AGTR1 (angiotensin II receptor type 1)
- ALB (albumin)
- APOL1 (apolipoprotein L1)
- CD40LG (CD40 ligand)
- CXCR4 (C-X-C motif chemokine receptor 4)
- EPHB2 (EPH receptor B2)
- HLA-A (major histocompatibility complex, class I, A)
- MAPK1 (mitogen-activated protein kinase 1)
- MIR30A (microRNA 30a)
- MIR490 (microRNA 490)
- MYH1 (myosin heavy chain 1)
- MYH9 (myosin heavy chain 9)
- NPHS1 (NPHS1 adhesion molecule, nephrin)
- NPHS2 (NPHS2 stomatin family member, podocin)
- NXF5 (nuclear RNA export factor 5)
- REN (renin)
- SYNPO (synaptopodin)
- TBPL1 (TATA-box binding protein like 1)
- TRPC6 (transient receptor potential cation channel subfamily C member 6)
- TYRP1 (tyrosinase related protein 1)
